GO term: polygalacturonase inhibitor activity
Species: Arabidopsis thaliana
Database: Gene Ontology annotations
Description: Binds to and stops, prevents or reduces the activity of polygalacturonase.
Identifier: GO:0090353
Parent terms: is a enzyme inhibitor activity
Aspect: molecular function
Evidence codes: IBA biological aspect of ancestor; IDA direct assay; TAS traceable author statement

Genes annotated directly (2):
- PGIP1 (polygalacturonase inhibiting protein 1): enables, IDA PMID:12509524; IDA PMID:35468894; IBA
- PGIP2 (polygalacturonase inhibiting protein 2): enables, IDA PMID:12509524; TAS PMID:35468894; IBA
